Disease: Charcot-Marie-Tooth disease axonal type 2K
Species: Rattus norvegicus
Database: Rat Genome Database disease ontology annotations
Description: A Charcot-Marie-Tooth disease type 2 that has material basis in homozygous or compound heterozygous mutation in the GDAP1 gene on chromosome 8q.
Identifier: DOID:0110167
Synonyms: ARCMT2K; autosomal recessive axonal Charcot-Marie-Tooth disease disease type 2K; autosomal recessive axonal CMT4C4; autosomal recessive Charcot-Marie-Tooth disease with hoarseness; Charcot-Marie-Tooth disease, autosomal dominant, type 2K; Charcot-Marie-Tooth disease, axonal, autosomal recessive, Type 2K
Parent terms: is a Charcot-Marie-Tooth disease type 2; is a autosomal dominant disease; is a autosomal recessive disease
Evidence codes: ISO sequence orthology; ISS sequence or structural similarity

Genes annotated directly (5):
- Jph1 (junctophilin 1): ISO from CTD; ISO from OMIM; ISO from ClinVar PMID:25741868
- Acox1 (acyl-CoA oxidase 1): ISO from ClinVar PMID:25326637
- Col5a1 (collagen type V alpha 1 chain): ISO from ClinVar PMID:25326637
- Bicd2 (BICD cargo adaptor 2): ISO from ClinVar PMID:21208200
- Gdap1 (ganglioside-induced differentiation-associated-protein 1): ISO from CTD; ISO from OMIM; ISO from ClinVar PMID:11743579; 3 more
